# Gastrointestinal Hemorrhage

Organism: Rattus norvegicus
Source: Rat Genome Database disease ontology annotations
Evidence codes: IEP expression pattern; ISO sequence orthology

Bleeding in any segment of the GASTROINTESTINAL TRACT from ESOPHAGUS to RECTUM.

Genes annotated directly (19):
- Abcc6 (ATP binding cassette subfamily C member 6): ISO from ClinVar PMID:10811882
- Apc (APC regulator of WNT signaling pathway): ISO from CTD PMID:24430131
- Avp (arginine vasopressin): ISO from CTD PMID:6983645
- Bcl6 (BCL6, transcription repressor): ISO from CTD PMID:38164749
- Cd36 (CD36 molecule): ISO from ClinVar PMID:25741868
- Chek2 (checkpoint kinase 2): ISO from ClinVar PMID:10617473
- Csf2 (colony stimulating factor 2): ISO from CTD PMID:11732872
- Cyp2c6 (cytochrome P450, family 2, subfamily C, polypeptide 6): susceptibility, ISO PMID:25605208
- Irf4 (interferon regulatory factor 4): ISO from CTD PMID:38164749
- Itga2b (integrin subunit alpha 2b): ISO from ClinVar PMID:11798398
- Kcna1 (potassium voltage-gated channel subfamily A member 1): ISO from ClinVar PMID:28492532
- Ltf (lactotransferrin): ISO from CTD PMID:15651117
- Mocs2 (molybdenum cofactor synthesis 2): ISO from ClinVar PMID:10053004
- Notch1 (notch receptor 1): ISO from ClinVar PMID:25741868
- Setd5 (SET domain containing 5): ISO from ClinVar PMID:25741868
- Si (sucrase-isomaltase): ISO from ClinVar PMID:25741868
- Spop (speckle type BTB/POZ protein): ISO from ClinVar PMID:25741868
- Vwf (von Willebrand factor): IEP PMID:9790822; ISO from ClinVar PMID:16985174
- Xiap (X-linked inhibitor of apoptosis): ISO from ClinVar PMID:19398375

Further genes annotated to more specific terms (2):
Agt Trpm4

Identifier: DOID:9008975
Synonyms: gastrointestinal hemorrhages; hematochezia; hematochezias
Parent terms: is a gastrointestinal system disease; is a Hemorrhage
Child terms with annotated genes: Peptic Ulcer Hemorrhage (1); Melena (1); Hematemesis (2)
